# PMC7668614-pone.0242384.s073.xlsx-S16-Sp-435-to-1oT Up DN-Gene Symbol 1

Organism: Homo sapiens
Source: Enrichr library Rummagene signatures
Set type: gene sets mined from supplementary tables of open-access papers
Resource: https://rummagene.com/

Labelled up (619):
ABCA3, ABCF3, ABHD15, ABLIM1, ABLIM3, ABT1, ACSL5, ACTN1, ACTN4, ACTR10, ADGRF5, ADK, ADSL, AIDA, AIMP2, AIP, AK2, AK4, AK4P3, AK9, AKR1A1, AKR1B1, AKR1C1, AKR1C2, AKR1C3,
AKR1C4, ALG2, AMPD2, ANKRD27, ANO8, ANTXR2, ANXA1, ANXA2, ANXA2P2, ANXA3, ANXA6, AP3S1, APOA1, APOE, APOL1, APOL2, APPL2, ARFGEF3, ARFIP1, ARHGAP1, ARHGAP10, ARHGAP12, ARHGAP24, ARHGEF17, ARSB,
ASPH, ATAD1, ATAD3A, ATAD3B, ATAD3C, ATP5F1A, ATP5F1C, ATP5IF1, ATP5PD, ATP7B, BAG2, BBC3, BCCIP, BCKDHB, BCKDK, BCL2L1, BCL7A, BLMH, BLVRA, BNIP3, BOD1, BOD1L2, BPGM, BRAP, BRD9,
BSCL2, BZW2, C1GALT1, C3, C4A, C4B, C4B_2, CALR3, CAND1, CAP1, CAPG, CAVIN1, CCDC186, CCDC88C, CCDC93, CCN1, CCN2, CCNB1, CCT2, CCT3, CCT4, CCT5, CCT6A, CCT7, CD74,
CD99, CDA, CDC37, CDC42SE1, CDCP1, CDH11, CDSN, CENPV, CEP192, CFAP100, CHCHD3, CHD3, CHMP5, CHSY1, CIAO2B, CIP2A, CLIC4, CLPB, CLSTN1, CMBL, CMPK1, CMTR2, CNPY4, CNTROB, COG3,
COG6, COG8, COL13A1, COL1A1, COL4A2, COL6A1, COL8A1, COL9A1, COPB1, COPG1, COPS2, COQ8A, COXFA4, CRIM1, CRNKL1, CRYAB, CS, CSE1L, CSGALNACT2, CTBP1, CTNNB1, CTNNBL1, CTTNBP2, CUL1, CUL5,
CUX1, DAP, DAP3, DARS1, DCPH1, DDA1, DDAH1, DDAH2, DGKD, DKK1, DMKN, DNAJC17, DNAJC21, DNAJC3, DNM1L, DNM2, DPM1, DPYD, DPYSL5, DTWD1, DXO, DYNC2I1, ECHS1, EDIL3, EEF1B2,
EEF1D, ELL2, ELMO2, EML5, ENDOG, ENO1, ENO2, ENO3, EPC1, EPHB2, EPS8L2, ERP29, ERP44, ESAM, EXOC5, EXOC8, EZR, F13A1, F2, F2RL1, FABP5, FABP5P3, FADS3, FAF2, FAM3C,
FAM50A, FAR1, FARSA, FBLIM1, FBP1, FBXO44, FBXW11, FERMT1, FGA, FGB, FGG, FHOD3, FKBPL, FLAD1, FN1, FSCN1, FSTL1, G6PD, GALE, GALNT5, GANAB, GBE1, GBP1, GBP2, GBP3,
GC, GCN1, GEMIN4, GEMIN8, GFM2, GFPT2, GIPC1, GLRX, GLRX3, GNA13, GNAI3, GNPDA1, GOLPH3, GPR158, GPX8, GRB2, GSDME, GSS, GSTO1, HARS1, HARS2, HBB, HBD, HEATR1, HEXB,
HGF, HIF1A, HK1, HK2, HLA-DRA, HLA-DRB1, HLA-DRB3, HLA-DRB4, HLA-DRB5, HMGN2, HNMT, HOMER3, HOOK2, HOOK3, HRNR, HSDL2, HSP90AA1, HSP90AA4P, HSP90AB1, HSP90AB3P, HSPD1, HYI, IDH3B, IDH3G, IFIT2,
IGBP1, IGBP1C, IKBKG, IL17RA, INTS8, IPO4, IPO5, IPO7, IQGAP3, IQSEC1, IQSEC2, IRAK2, ISY1, ISY1-RAB43, ISYNA1, ITIH3, ITIH4, ITPRIPL2, KDM2B, KDM6A, KIAA1671, KIF18A, KIF2B, KIFBP, KNTC1,
KPNA1, KPNA3, KPNB1, KRAS, KRT13, KRT17, KRT6A, KRT6B, KRT6C, KYNU, L1CAM, LAMA4, LAMB3, LDHA, LETM1, LIN37, LOXL2, LPCAT1, LRPPRC, LRRC63, LRRC8C, LRSAM1, LTBR, LTF, LYZ,
MACROD1, MAD1L1, MAFF, MAGI1, MAGOHB, MAP2K3, MAPK1, MAPK14, MAPK3, MAPRE1, MAPRE3, MCAM, MFGE8, MFN2, MIPEP, MMP1, MMS19, MOCS2, MOCS3, MROH1, MRPS23, MS4A14, MST1R, MT1X, MT2A,
MTF1, MX1, MX2, MYBL1, MYO9B, MYOF, NAA15, NAB1, NCAPG2, NCF2, NCKAP1, NDRG1, NDUFA10, NDUFA5, NDUFA8, NDUFAF2, NDUFAF5, NELFB, NET1, NEXN, NFE2, NHERF2, NIBAN1, NIPSNAP2, NLN,
NNMT, NOC4L, NOD1, NOG, NSL1, NSMCE3, NUDC, NUP93, OCIAD2, ORC4, OTUD6B, P4HA2, P4HB, PARP8, PARVA, PDCD2, PDE1C, PDE6D, PDK1, PDLIM4, PFN2, PGAM1, PGAM4, PGAM5, PGK1,
PGK2, PHYHD1, PIGA, PIGK, PIKFYVE, PKD1, PKM, PKP2, PLBD2, PLCH1, PLEC, PLEKHG1, PLG, PLIN2, PLS3, PLXNA2, POLR2I, POLR3C, POMT1, POP4, POR, PPIC, PPL, PPP1CA, PPP2CA,
PPP2R1A, PPP2R5E, PRDX1, PRDX2, PRDX4, PRDX6, PREX1, PRIM1, PRKACA, PRKACB, PSMA1, PSMA7, PSMB2, PSMC2, PSMC3, PSMC5, PSMC6, PSMD11, PSME1, PTX3, PYGB, PYGL, RAB11B, RAB6A, RAB6C,
RAB6D, RABGGTA, RALB, RANBP6, RBKS, RBM45, RCE1, RENBP, RFC3, RGL2, RIC8A, RILPL1, RNASEL, RNGTT, RO60, RPL10A, RPL13A, RPL7, RPL7L1, RRAGD, RRAS2, RUSC2, S100A4, S100A7, S100A7A,
S100A7P3, S100A8, S100A9, SAAL1, SAMD9L, SAR1A, SCAMP1, SCAMP2, SCFD1, SCO1, SCRN3, SELENOS, SENP6, SERPINA3, SERPINB2, SERPINB9, SERPINC1, SERPIND1, SERPINE2, SET, SETSIP, SF1, SFXN1, SFXN3, SGTB,
SH3KBP1, SKI, SKIC3, SLC16A3, SLC26A2, SLC31A1, SLC38A1, SLC48A1, SMAD3, SMAD5, SMYD3, SNRNP35, SNRPA1, SNX12, SNX5, SNX6, SORBS1, SPEG, SPG7, SPINT2, SPNS1, SPRYD7, SPTAN1, SRP14, SSH1,
STIM2, STK38, STON2, STUB1, STX4, SUCLG2, SUCO, SUMF1, SUMO2, SUOX, SWAP70, SYNE3, SYNPO, TACO1, TAGLN2, TATDN1, TBC1D22A, TBCD, TBK1, TBXAS1, TCAF2, TCAF2C, TECPR1, TEKT4, TELO2,
TEP1, TFAM, TGFBI, THBD, TIGAR, TK2, TLN2, TMEM101, TMEM161B, TMEM171, TMEM259, TNPO1, TNPO2, TOR4A, TPI1, TRAF1, TRAP1, TRIM16, TRIM16L, TRIP13, TRMT10C, TSLIG3C, TTC4, TTI1, TTL,
TTN, TUBGCP2, TWF1, TWF2, TXN2, TXNIP, TYSND1, UBA52, UBE2E2, UBE2I, UBE4A, UBIAD1, UBLCP1, UFSP2, UGP2, UNC13D, UNC45A, UPF3A, UPRT, UROD, UROS, VN1R17P, VN1R5, VPS16, VPS33A,
VPS35, VPS45, VSIR, VTN, WASHC4, WASHC5, WNT10B, XAB2, XPO1, XPO4, XPO6, XPO7, XRCC6, ZBTB10, ZBTB4, ZFYVE27, ZMAT2, ZNF22, ZW10

Study: PMC7668614
